# short-term memory

Organism: Gallus gallus
Source: Gene Ontology annotations
Aspect: biological process
Evidence codes: IEA electronic annotation

The memory process that deals with the storage, retrieval and modification of information received a short time (up to about 30 minutes) ago. This type of memory is typically dependent on direct, transient effects of second messenger activation.

Genes annotated directly (1):
- CUX2 (cut like homeobox 2): involved in, IEA

Identifier: GO:0007614
Parent terms: is a memory
